GO term: succinate-CoA ligase complex
Species: Aspergillus nidulans FGSC A4
Database: Gene Ontology annotations
Description: A heterodimeric enzyme complex, usually composed of an alpha and beta chain. Functions in the TCA cycle, hydrolyzing succinyl-CoA into succinate and CoA, thereby forming ATP or GTP.
Identifier: GO:0042709
Parent terms: is a tricarboxylic acid cycle heteromeric enzyme complex
Child terms with annotated genes: succinate-CoA ligase complex (ADP-forming) (2)
Aspect: cellular component
Evidence codes: IBA biological aspect of ancestor

Genes annotated directly (1):
- ANIA_07000 (succinate--CoA ligase (GDP-forming) subunit beta): part of, IBA

Further genes annotated to more specific terms (2):
- ANIA_01193 (putative succinyl-CoA synthetase subunit alpha)
- ANIA_02295 (succinate--CoA ligase (GDP-forming) subunit alpha)
